Gene list: Androstanedione
Species: Homo sapiens
Database: Harmonizome dataset HMDB Metabolites of Enzymes
Link: http://www.hmdb.ca/metabolites/HMDB00899
Set type: metabolite
Association: protein-metabolite associations by manual literature curation
Measurement: association by literature curation

Genes (7):
AKR1C1, AKR1C2, AKR1C4, AKR1D1, SRD5A1, SRD5A2, SRD5A3
